regulation of odontogenesis
Macaca mulatta, Gene Ontology annotations

Any process that modulates the frequency, rate or extent of the formation and development of a tooth or teeth.

Identifier: GO:0042481
Synonyms: regulation of tooth development
Parent terms: is a regulation of animal organ morphogenesis
Regulates: regulates odontogenesis
Child terms with annotated genes: positive regulation of odontogenesis (2)
Aspect: biological process
Evidence codes: IEA electronic annotation; ISS sequence or structural similarity

Genes annotated directly (2):
- SHH (sonic hedgehog signaling molecule): involved in, IEA
- MSX1 (msh homeobox 1): involved in, IEA; ISS

Further genes annotated to more specific terms (1):
- CD34 (CD34 molecule)
